GO term: regulation of cytoplasmic translational initiation in response to stress
Species: Xenopus tropicalis
Database: Gene Ontology annotations
Description: Modulation of the frequency, rate or extent of cytoplasmic translational initiation as a result of a stimulus indicating the organism is under stress. The stress is usually, but not necessarily, exogenous (e.g. temperature, humidity, ionizing radiation).
Identifier: GO:1990611
Parent terms: is a regulation of translational initiation in response to stress; is a regulation of cytoplasmic translational initiation; is a regulation of cytoplasmic translation in response to stress
Aspect: biological process
Evidence codes: ISS sequence or structural similarity

Genes annotated directly (1):
- impact (impact RWD domain protein): acts upstream of or within, ISS
